Organism: Xenopus tropicalis
Source: Gene Ontology annotations
Aspect: biological process
Evidence codes: IBA biological aspect of ancestor; ISS sequence or structural similarity

Genes annotated directly (3):
- cep78 (centrosomal protein 78kDa): acts upstream of or within, ISS
- n4bp1 (nedd4 binding protein 1): acts upstream of or within, ISS | involved in, IBA
- elp3 (elongator acetyltransferase complex subunit 3): acts upstream of or within, ISS

Genes annotated directly: involved in, IBA (4):
- nxn (nucleoredoxin)
- ubxn1 (UBX domain protein 1)
- bag5 (BAG cochaperone 5)
- klhl40 (kelch like family member 40)

Further genes annotated to more specific terms (3):
- mad2l2 (mitotic arrest deficient 2 like 2)
- fbxo5 (F-box protein 5)
- usp44 (ubiquitin specific peptidase 44)

GO term: negative regulation of protein ubiquitination
Any process that stops, prevents, or reduces the frequency, rate or extent of the addition of ubiquitin groups to a protein.
Identifier: GO:0031397
Synonyms: down regulation of protein ubiquitination; down-regulation of protein ubiquitination; downregulation of protein ubiquitination
Parent terms: is a regulation of protein ubiquitination; is a negative regulation of protein modification by small protein conjugation or removal
Regulates: negatively regulates protein ubiquitination
Child terms with annotated genes: negative regulation of ubiquitin-protein transferase activity (3)
